Organism: Homo sapiens
Source: miEAA, GO Annotations indirect mature

microRNAs (30):
hsa-miR-6764-5p, hsa-miR-31-3p, hsa-miR-1307-3p, hsa-miR-3135b, hsa-miR-4638-5p, hsa-miR-4772-3p, hsa-miR-1915-3p, hsa-miR-6890-3p, hsa-miR-4726-3p, hsa-miR-7977, hsa-miR-744-3p, hsa-miR-370-3p, hsa-miR-6741-3p, hsa-miR-4430, hsa-miR-136-5p, hsa-miR-484, hsa-miR-155-5p, hsa-miR-6893-3p, hsa-miR-652-3p, hsa-miR-6501-5p, hsa-miR-6840-3p, hsa-miR-6838-3p, hsa-miR-1304-3p, hsa-miR-4423-5p, hsa-miR-6722-5p,
hsa-miR-4284, hsa-miR-3155a, hsa-miR-3155b, hsa-miR-3652, hsa-miR-4781-3p

microRNA set: mitochondrial mRNA polyadenylation (GO:0097222)
